TG(20:4(5Z,8Z,11Z,14Z)/20:2n6/20:5(5Z,8Z,11Z,14Z,17Z))
Homo sapiens, Harmonizome dataset HMDB Metabolites of Enzymes

Link: http://www.hmdb.ca/metabolites/HMDB54206
Set type: metabolite
Association: protein-metabolite associations by manual literature curation
Measurement: association by literature curation

Genes (34):
- LIPF (lipase F, gastric type)
- CES1 (carboxylesterase 1)
- DGAT2 (diacylglycerol O-acyltransferase 2)
- CEL (carboxyl ester lipase)
- LIPE (lipase E, hormone sensitive type)
- CPT2 (carnitine palmitoyltransferase 2)
- APOC3 (apolipoprotein C3)
- LIPA (lipase A, lysosomal acid type)
- CETP (cholesteryl ester transfer protein)
- MOGAT1 (monoacylglycerol O-acyltransferase 1)
- CPT1A (carnitine palmitoyltransferase 1A)
- SLC27A1 (solute carrier family 27 member 1)
- P4HB (prolyl 4-hydroxylase subunit beta)
- PNLIPRP1 (pancreatic lipase related protein 1)
- MOGAT2 (monoacylglycerol O-acyltransferase 2)
- LIPG (lipase G, endothelial type)
- APOA4 (apolipoprotein A4)
- DGAT1 (diacylglycerol O-acyltransferase 1)
- MGLL (monoglyceride lipase)
- PNPLA3 (patatin like domain 3, 1-acylglycerol-3-phosphate O-acyltransferase)
- APOB (apolipoprotein B)
- LIPC (lipase C, hepatic type)
- PNPLA4 (patatin like domain 4, phospholipase and triacylglycerol lipase)
- APOA1 (apolipoprotein A1)
- PNLIPRP2 (pancreatic lipase related protein 2 (gene/pseudogene))
- APOE (apolipoprotein E)
- LPL (lipoprotein lipase)
- APOA5 (apolipoprotein A5)
- PNLIP (pancreatic lipase)
- CPT1B (carnitine palmitoyltransferase 1B)
- CD36 (CD36 molecule (CD36 blood group))
- MTTP (microsomal triglyceride transfer protein)
- PLB1 (phospholipase B1)
- MOGAT3 (monoacylglycerol O-acyltransferase 3)
